# Noonan syndrome with multiple lentigines 3

Organism: Drosophila melanogaster
Source: Alliance of Genome Resources disease annotations
Evidence codes: IEA electronic annotation

A Noonan syndrome with multiple lentigines that has material basis in heterozygous mutation in the BRAF gene on chromosome 7q34.

Associated genes (1):
- Raf (Raf oncogene): implicated via orthology, IEA based on BRAF (Hsa)

Identifier: DOID:0080550
Synonyms: LEOPARD syndrome 3; LPRD3
Parent terms: is a Noonan syndrome with multiple lentigines
